Gene set: response to toxic substance (GO:0009636)
Species: Drosophila melanogaster
Database: FlyEnrichr library GO Biological Process GeneRIF Predicted zscore
Set type: genes predicted for the term from their co-expression with genes already linked to it

Genes (34):
BRWD3 Btk Doa Dsor1 east enok Gug H hang Hmr hop Jarid2 Klp98A lgs Magi Mondo MTF-1 mu2 Myo31DF nej Nup153 Nup358 osa Pak3 pes
Pld RasGAP1 RhoGEF2 rictor rno Rok srp Taf1 wge
